microRNA set: positive regulation of lung blood pressure (GO:0061766)
Species: Homo sapiens
Database: miEAA, GO Annotations mature

microRNAs (2):
- hsa-miR-199a-5p
- hsa-miR-27b-3p
